microRNA set: AAUUGGC
Species: Mus musculus
Database: miEAA, miRBase Seed family mature

microRNAs (1):
- mmu-miR-6375
